LUC7L2 (Homo sapiens): relations recorded in MSigDB transcription factor motif sets

LUC7L2 has its expression controlled by E2F1; EBF2; EGR4; FOXC1; MAZ; PAX2; PAX4; SP1; TFAP2A; TFDP1; YY1.